Set: Glycoproteinosis
Species: Homo sapiens
Database: Enrichr library Jensen DISEASES
Set type: genes associated with a disease
Resource: http://diseases.jensenlab.org/

Genes (10):
ARSH, GAA, GLB1, MT-TK, NEU1, NEU3, NEU4, PSAP, SLC44A4, SUMF1
